Organism: Candida albicans SC5314
Source: Gene Ontology annotations
Aspect: cellular component
Evidence codes: IEA electronic annotation

Genes annotated directly: located in, IEA (8):
BRN1, ESC4, HDA1, HST1, HST2, HST3, HTA1, PIF1

GO term: rDNA heterochromatin
A region of heterochromatin located at the rDNA repeats in a chromosome.
Identifier: GO:0033553
Synonyms: ribosomal DNA heterochromatin
Parent terms: is a heterochromatin
